# Tachycardia

Organism: Homo sapiens
Source: Human Phenotype Ontology gene annotations

A rapid heartrate that exceeds the range of the normal resting heartrate for age.

Genes with this phenotype in their diseases (86):
- DST (dystonin): hereditary sensory and autonomic neuropathy type 6 (OMIM:614653, 1/3)
- SFTPB (surfactant protein B): Pediatric acute respiratory distress syndrome (ORPHA:685082, occasional)
- ELP1 (elongator acetyltransferase complex subunit 1): Riley-Day syndrome (OMIM:223900); Familial dysautonomia (ORPHA:1764, occasional)
- ABCC8 (ATP binding cassette subfamily C member 8): Autosomal dominant hyperinsulinism due to SUR1 deficiency (ORPHA:276575, frequent)
- TNNI3K (TNNI3 interacting kinase): cardiac conduction disease with or without dilated cardiomyopathy 1 (OMIM:616117)
- GPD1L (glycerol-3-phosphate dehydrogenase 1 like): Brugada syndrome (ORPHA:130, occasional)
- ASXL1 (ASXL transcriptional regulator 1): Systemic mastocytosis with associated hematologic neoplasm (ORPHA:98849, occasional)
- NEXN (nexilin F-actin binding protein): autosomal recessive dilated cardiomyopathy 2M (OMIM:621261, 1/1)
- SCN3B (sodium voltage-gated channel beta subunit 3): Brugada syndrome (ORPHA:130, occasional)
- MYRF (myelin regulatory factor): cardiac-urogenital syndrome (OMIM:618280, 1/2)
- KIF1B (kinesin family member 1B): pheochromocytoma (OMIM:171300)
- RYR1 (ryanodine receptor 1): malignant hyperthermia, susceptibility to, 1 (OMIM:145600)
- SCN9A (sodium voltage-gated channel alpha subunit 9): paroxysmal extreme pain disorder (OMIM:167400)
- KCNE5 (potassium voltage-gated channel subfamily E regulatory subunit 5): Brugada syndrome (ORPHA:130, occasional)
- PLXND1 (plexin D1): Common arterial trunk (ORPHA:3384, very frequent)
- HNF1A (HNF1 homeobox A): Hyperinsulinism due to HNF1A deficiency (ORPHA:324575, frequent)
- KIT (KIT proto-oncogene, receptor tyrosine kinase): Systemic mastocytosis with associated hematologic neoplasm (ORPHA:98849, occasional)
- CACNA1S (calcium voltage-gated channel subunit alpha1 S): Thyrotoxic Periodic Paralysis (OMIM:188580); malignant hyperthermia, susceptibility to, 5 (OMIM:601887)
- RHAG (Rh associated glycoprotein): Rh deficiency syndrome (ORPHA:71275, occasional)
- AMN (amnion associated transmembrane protein): Imerslund-Gräsbeck syndrome (ORPHA:35858, occasional)
- TSHR (thyroid stimulating hormone receptor): familial hyperthyroidism due to mutations in TSH receptor (OMIM:609152, 1/1); familial gestational hyperthyroidism (OMIM:603373, 1/1)
- CACNA1C (calcium voltage-gated channel subunit alpha1 C): Brugada syndrome (ORPHA:130, occasional)
- TMEM127 (transmembrane protein 127): pheochromocytoma (OMIM:171300)
- ACADVL (acyl-CoA dehydrogenase very long chain): Very long chain acyl-CoA dehydrogenase deficiency (ORPHA:26793, very rare)
- HNF4A (hepatocyte nuclear factor 4 alpha): Congenital hyperinsulinism due to HNF4A deficiency (ORPHA:263455, very frequent)
- VHL (von Hippel-Lindau tumor suppressor): pheochromocytoma (OMIM:171300)
- SRSF2 (serine and arginine rich splicing factor 2): Systemic mastocytosis with associated hematologic neoplasm (ORPHA:98849, occasional)
- RET (ret proto-oncogene): pheochromocytoma (OMIM:171300)
- SLC16A2 (solute carrier family 16 member 2): Allan-Herndon-Dudley syndrome (ORPHA:59, frequent)
- ABCA3 (ATP binding cassette subfamily A member 3): Pediatric acute respiratory distress syndrome (ORPHA:685082, occasional)
- SDHA (succinate dehydrogenase complex flavoprotein subunit A): Carney triad (ORPHA:139411, frequent)
- ABCC9 (ATP binding cassette subfamily C member 9): Brugada syndrome (ORPHA:130, occasional)
- SDHB (succinate dehydrogenase complex iron sulfur subunit B): pheochromocytoma/paraganglioma syndrome 4 (OMIM:115310); Carney triad (ORPHA:139411, frequent)
- SFTPC (surfactant protein C): Pediatric acute respiratory distress syndrome (ORPHA:685082, occasional)
- SCN5A (sodium voltage-gated channel alpha subunit 5): Brugada syndrome (ORPHA:130, occasional); Ventricular Fibrillation, Paroxysmal Familial, 1 (OMIM:603829)
- CUBN (cubilin): Imerslund-Gräsbeck syndrome (ORPHA:35858, occasional)
- LMOD2 (leiomodin 2): cardiomyopathy, dilated, 2G (OMIM:619897, 1/1)
- FMO3 (flavin containing dimethylaniline monoxygenase 3): severe primary trimethylaminuria (OMIM:602079)
- PRNP (prion protein (Kanno blood group)): Fatal familial insomnia (ORPHA:466, frequent)
- KCNJ11 (potassium inwardly rectifying channel subfamily J member 11): Autosomal dominant hyperinsulinism due to Kir6.2 deficiency (ORPHA:276580, frequent)
- RHD (Rh blood group D antigen): Rh deficiency syndrome (ORPHA:71275, occasional)
- PRORP (protein only RNase P catalytic subunit): combined oxidative phosphorylation deficiency 54 (OMIM:619737, 1/8)
- NAXD (NAD(P)HX dehydratase): NAD(P)HX dehydratase deficiency (OMIM:618321, 1/6)
- SCN2B (sodium voltage-gated channel beta subunit 2): Brugada syndrome (ORPHA:130, occasional)
- PKP2 (plakophilin 2): Brugada syndrome (ORPHA:130, occasional)
- CAVIN1 (caveolae associated protein 1): congenital generalized lipodystrophy type 4 (OMIM:613327)
- KCNJ18 (potassium inwardly rectifying channel subfamily J member 18): thyrotoxic periodic paralysis, susceptibility to, 2 (OMIM:613239, 7/8)
- MAX (MYC associated transcriptional regulator X): pheochromocytoma (OMIM:171300)
- TET2 (tet methylcytosine dioxygenase 2): Systemic mastocytosis with associated hematologic neoplasm (ORPHA:98849, occasional)
- CSF2RB (colony stimulating factor 2 receptor subunit beta): Hereditary pulmonary alveolar proteinosis (ORPHA:264675, occasional)
- PYGM (glycogen phosphorylase, muscle associated): Glycogen storage disease due to muscle glycogen phosphorylase deficiency (ORPHA:368, occasional)
- SEMA3A (semaphorin 3A): Brugada syndrome (ORPHA:130, occasional)
- CACNB2 (calcium voltage-gated channel auxiliary subunit beta 2): Brugada syndrome (ORPHA:130, occasional)
- HMBS (hydroxymethylbilane synthase): acute intermittent porphyria (autosomal dominant) (OMIM:176000); Acute intermittent porphyria (ORPHA:79276, frequent)
- UCP2 (uncoupling protein 2): Hyperinsulinism due to UCP2 deficiency (ORPHA:276556, frequent)
- CNBP (CCHC-type zinc finger nucleic acid binding protein): myotonic dystrophy type 2 (OMIM:602668)
- HCN4 (hyperpolarization activated cyclic nucleotide gated potassium channel 4): Brugada syndrome (ORPHA:130, occasional)
- PRDX1 (peroxiredoxin 1): methylmalonic aciduria and homocystinuria type cblC (OMIM:277400, 2/3)
- THRB (thyroid hormone receptor beta): Resistance to thyroid hormone due to a mutation in thyroid hormone receptor beta (ORPHA:566243, very frequent)
- RFC4 (replication factor C subunit 4): Morimoto-Ryu-Malicdan neuromuscular syndrome (OMIM:621010, 1/1)
- SCNN1A (sodium channel epithelial 1 subunit alpha): Brugada syndrome (ORPHA:130, occasional)
- PPOX (protoporphyrinogen oxidase): variegate porphyria (OMIM:176200); Variegate porphyria (ORPHA:79473, occasional)
- KCNJ8 (potassium inwardly rectifying channel subfamily J member 8): Brugada syndrome (ORPHA:130, occasional)
- MT-CYB (mitochondrially encoded cytochrome b): Histiocytoid cardiomyopathy (ORPHA:137675, very frequent)
- KCNE3 (potassium voltage-gated channel subfamily E regulatory subunit 3): Brugada syndrome (ORPHA:130, occasional)
- FBP1 (fructose-bisphosphatase 1): Fructose-1,6-bisphosphatase deficiency (ORPHA:348, occasional); fructose-1,6-bisphosphatase deficiency (OMIM:229700)
- SRY (sex determining region Y): 45,X/46,XY mixed gonadal dysgenesis (ORPHA:1772, occasional)
- TRPM4 (transient receptor potential cation channel subfamily M member 4): Brugada syndrome (ORPHA:130, occasional)
- VPS33A (VPS33A core subunit of CORVET and HOPS complexes): Mucopolysaccharidosis-like syndrome with congenital heart defects and hematopoietic disorders (ORPHA:505248, frequent)
- CPOX (coproporphyrinogen oxidase): hereditary coproporphyria (OMIM:121300); Hereditary coproporphyria (ORPHA:79273, occasional)
- AKAP9 (A-kinase anchoring protein 9): Brugada syndrome (ORPHA:130, occasional)
- RHCE (Rh blood group CcEe antigens): Rh deficiency syndrome (ORPHA:71275, occasional)
- SLMAP (sarcolemma associated protein): Brugada syndrome (ORPHA:130, occasional)
- KYNU (kynureninase): Hydroxykynureninuria (ORPHA:79155, frequent)
- MMACHC (metabolism of cobalamin associated C): methylmalonic aciduria and homocystinuria type cblC (OMIM:277400, 2/3)
- ZNF699 (zinc finger protein 699): DEGCAGS syndrome (OMIM:619488, 1/13)
- CSF2RA (colony stimulating factor 2 receptor subunit alpha): Hereditary pulmonary alveolar proteinosis (ORPHA:264675, occasional)
- SDHD (succinate dehydrogenase complex subunit D): pheochromocytoma/paraganglioma syndrome 1 (OMIM:168000)
- SCN10A (sodium voltage-gated channel alpha subunit 10): Brugada syndrome (ORPHA:130, occasional)
- SDHC (succinate dehydrogenase complex subunit C): Carney triad (ORPHA:139411, frequent); pheochromocytoma/paraganglioma syndrome 3 (OMIM:605373)
- PGM1 (phosphoglucomutase 1): PGM1-congenital disorder of glycosylation (OMIM:614921, 1/2)
- ECE1 (endothelin converting enzyme 1): Hirschsprung disease, cardiac defects, and autonomic dysfunction (OMIM:613870, 1/1)
- CACNA2D1 (calcium voltage-gated channel auxiliary subunit alpha2delta 1): Brugada syndrome (ORPHA:130, occasional)
- SCN1B (sodium voltage-gated channel beta subunit 1): Brugada syndrome (ORPHA:130, occasional)
- KCND3 (potassium voltage-gated channel subfamily D member 3): Brugada syndrome (ORPHA:130, occasional)
- RANGRF (RAN guanine nucleotide release factor): Brugada syndrome (ORPHA:130, occasional)

Further genes annotated to more specific terms (84):
ABCC6, ACTC1, ACTN2, ALPK3, ARSB, BAG5, BANF1, BMP2, BTNL2, CALM1, CALM2, CAP2, CASQ2, CDH2, CITED2, COX7B, CPT2, CRELD1, CRYAB, CSRP3, CTNNA3, DEPDC5, DLST, DNMT3A, DSG2,
DSP, EMD, EPAS1, FBXL4, FH, FLAD1, GAA, GATA4, GATA6, GNAI2, GYG1, HCCS, HLA-DRB1, IRF4, JPH2, JUP, KCNJ2, KCNJ5, KCTD1, KDM2B, LAMP2, LDB3, LMNA, MDH2, MYH6,
MYH7, MYL2, MYOZ2, MYPN, MYZAP, NAA10, NDUFB11, NF1, NKX2-5, NPPA, NRAP, NUP155, PEX5, POPDC2, PPP1R13L, RYR2, SDHAF2, SLC12A3, SLC19A2, SLC25A11, SLC25A20, SPRED1, TANGO2, TBX20, TBX5,
TECRL, TGFB3, TLL1, TMEM43, TPM1, TPM2, TPM3, TRDN, TTN

Identifier: HP:0001649
Synonyms: Fast heart rate; Heart racing; Racing heart
Parent terms: is a Arrhythmia
Child terms with annotated genes: Supraventricular tachycardia (52); Ventricular tachycardia (74); Sinus tachycardia (33); Fetal tachycardia (1)
